Set: Fluvoxamine
Species: Homo sapiens
Database: Enrichr library MAGMA Drugs and Diseases
Set type: genes mapped to variants associated with a trait
Resource: https://github.com/nybell/drugsets/tree/main/DATA/GENESETS

Genes (13):
ABCB1, COMT, CYP1A2, CYP2C19, CYP2C9, CYP2D6, CYP3A4, FGF2, HTR1A, HTR2A, MDGA2, SIGMAR1, SLC6A4
